# G protein-coupled glutamate receptor binding

Organism: Danio rerio
Source: Gene Ontology annotations
Aspect: molecular function
Evidence codes: IEA electronic annotation

Binding to a G protein-coupled glutamate receptor (a metabotropic glutamate receptor).

Genes annotated directly (2):
- homer2 (homer scaffold protein 2): enables, IEA
- homer1b (homer scaffold protein 1b): enables, IEA

Identifier: GO:0035256
Synonyms: G-protein coupled glutamate receptor binding; metabotropic glutamate receptor binding
Parent terms: is a G protein-coupled receptor binding; is a glutamate receptor binding
